Organism: Homo sapiens
Source: Enrichr library PFOCR Pathways 2023
Set type: genes read from a pathway figure of a published paper
Resource: https://pfocr.wikipathways.org/

Genes (10):
STC1, ID4, NOTCH1, NOTCH2, FOXG1, NOTCH3, ZEB1, CHAC1, TLE1, TRPM7

Gene set: PMC6468848 F4
Study: PMC6468848
